Organism: Mus musculus
Source: Alliance of Genome Resources curated wild-type expression
Aspect: anatomical structure

Genes expressed here (30):
- Ankk1 (ankyrin repeat and kinase domain containing 1): (TS25, immunohistochemistry) PMID:27166167
- Bbx (bobby sox HMG box containing): (TS24, immunohistochemistry) PMID:23852417
- Cdh10 (cadherin 10): (TS24, RNA in situ) PMID:22102170
- Cdh18 (cadherin 18): (TS24, RNA in situ) PMID:22102170
- Cdh19 (cadherin 19, type 2): (TS24, RNA in situ) PMID:22102170
- Cdh20 (cadherin 20): (TS24, RNA in situ) PMID:22102170
- Cdh24 (cadherin-like 24): (TS24, RNA in situ) PMID:22102170
- Cdh7 (cadherin 7, type 2): (TS24, RNA in situ) PMID:22102170
- Cdh9 (cadherin 9): (TS24, RNA in situ) PMID:22102170
- Cul5 (cullin 5): (TS24, knock-in reporter) PMID:30269386
- Dkk3 (dickkopf WNT signaling pathway inhibitor 3): (TS25, RNA in situ) PMID:15527894
- Emx2 (empty spiracles homeobox 2): (TS26, immunohistochemistry) PMID:9831645
- Eomes (eomesodermin): (TS25, immunohistochemistry) PMID:33042990
- Ezh2 (enhancer of zeste 2 polycomb repressive complex 2 subunit): (TS24, immunohistochemistry) PMID:24553933
- Gfap (glial fibrillary acidic protein): (TS25, immunohistochemistry) PMID:33042990
- Lrig1 (leucine-rich repeats and immunoglobulin-like domains 1): (TS24, immunohistochemistry) PMID:26651291
- Mirlet7d (microRNA let7d): (TS24, RNA in situ) PMID:31653921
- Mki67 (antigen identified by monoclonal antibody Ki 67): (TS25, immunohistochemistry) PMID:32081718
- Neo1 (neogenin): (TS24, RNA in situ) PMID:23457482; (TS24, immunohistochemistry) PMID:23457482
- Nfib (nuclear factor I/B): (TS26, immunohistochemistry) PMID:19020026; (TS24, immunohistochemistry) PMID:24553933
- Pax6 (paired box 6): (TS25, immunohistochemistry) PMID:33042990; (TS24, immunohistochemistry) PMID:24553933
- Prox1 (prospero homeobox 1): (TS24, immunohistochemistry) PMID:19020026; (TS26, immunohistochemistry) PMID:19020026; 1 more
- Rgma (repulsive guidance molecule family member A): (TS24, RNA in situ) PMID:23457482; (TS24, immunohistochemistry) PMID:23457482
- Rnf7 (ring finger protein 7): (TS24, knock-in reporter) PMID:30269386
- Sox2 (SRY (sex determining region Y)-box 2): (TS24, immunohistochemistry) PMID:24553933; (TS25, immunohistochemistry) PMID:33042990
- Tgif1 (TGFB-induced factor homeobox 1): (TS24, RNA in situ) PMID:8901052
- Unc5a (unc-5 netrin receptor A): (TS24, RNA in situ) PMID:23457482
- Unc5b (unc-5 netrin receptor B): (TS24, RNA in situ) PMID:23457482
- Unc5c (unc-5 netrin receptor C): (TS24, RNA in situ) PMID:23457482
- Unc5d (unc-5 netrin receptor D): (TS24, RNA in situ) PMID:23457482

Structure: hippocampus ventricular layer
Identifier: EMAPA:19043
Parent terms: is a telencephalon ventricular layer; part of hippocampus
